GO term: positive regulation of dendrite extension
Species: Caenorhabditis elegans
Database: Gene Ontology annotations
Description: Any process that activates or increases the frequency, rate or extent of dendrite extension.
Identifier: GO:1903861
Synonyms: up regulation of dendrite extension; up-regulation of dendrite extension; upregulation of dendrite extension
Parent terms: is a positive regulation of cell growth; is a positive regulation of developmental growth; is a regulation of dendrite extension
Regulates: positively regulates dendrite extension
Aspect: biological process
Evidence codes: IMP mutant phenotype

Genes annotated directly (2):
- grdn-1 (Girdin homolog): involved in, IMP PMID:27623382
- kpc-1 (Furin-like protease kpc-1): involved in, IMP PMID:25232734
